Organism: Homo sapiens
Source: Harmonizome dataset Pathway Commons Protein-Protein Interactions
Set type: interacting protein
Association: protein-protein associations from low-throughput or high-throughput protein-protein interaction data
Measurement: association by data aggregation

Genes (1):
- TRMT13 (tRNA methyltransferase 13)

Set: EGR3
early growth response 3. This gene encodes a transcriptional regulator that belongs to the EGR family of C2H2-type zinc-finger proteins. It is an immediate-early growth response gene which is induced by mitogenic stimulation. The protein encoded by this gene participates in the transcriptional regulation of genes in controling biological rhythm. It may also play a role in a wide variety of processes including muscle development, lymphocyte development, endothelial cell growth and migration, and neuronal development. Alternative splicing results in multiple transcript variants encoding distinct isoforms.[provided by RefSeq, Dec 2010] (NCBI Entrez Gene Database, 1960)
Link: http://www.ncbi.nlm.nih.gov/gene/1960
